Organism: Homo sapiens
Source: MSigDB 2026.2.Hs, Reactome pathways

Members (18):
IQCE, DRC4, BOC, ARRB2, EVC, GRK2, CDON, SHH, KIF3A, DHH, ARRB1, EFCAB7, GAS1, IHH, CSNK1A1, SMO, PTCH1, EVC2

Gene list: REACTOME_ACTIVATION_OF_SMO
Activation of SMO
Exact source: R-HSA-5635838
